# Meningioma

Organism: Homo sapiens
Source: Human Phenotype Ontology gene annotations

The presence of a meningioma, i.e., a benign tumor originating from the dura mater or arachnoid mater.

Genes with this phenotype in their diseases (33):
- AKT1 (AKT serine/threonine kinase 1): Proteus syndrome (ORPHA:744, occasional)
- ARMC5 (armadillo repeat containing 5): Cushing syndrome due to bilateral macronodular adrenocortical disease (ORPHA:189427, very rare)
- BAP1 (BRCA1 associated deubiquitinase 1): BAP1-related tumor predisposition syndrome (OMIM:614327, 1/8)
- CCM2 (CCM2 scaffold protein): Familial cerebral cavernous malformation (ORPHA:221061, very rare)
- CDKN1B (cyclin dependent kinase inhibitor 1B): Multiple endocrine neoplasia type 1 (ORPHA:652, occasional)
- CDKN2B (cyclin dependent kinase inhibitor 2B): Multiple endocrine neoplasia type 1 (ORPHA:652, occasional)
- CHEK2 (checkpoint kinase 2): Li-Fraumeni syndrome 2 (OMIM:609265)
- COQ6 (coenzyme Q6, monooxygenase): Full schwannomatosis (ORPHA:93921, very rare)
- CREBBP (CREB binding lysine acetyltransferase): Rubinstein-Taybi syndrome due to CREBBP mutations (ORPHA:353277, occasional); Rubinstein-Taybi syndrome due to 16p13.3 microdeletion (ORPHA:353281, very rare)
- EIF3F (eukaryotic translation initiation factor 3 subunit F): intellectual developmental disorder, autosomal recessive 67 (OMIM:618295, 2/21)
- EP300 (EP300 lysine acetyltransferase): Rubinstein-Taybi syndrome due to EP300 haploinsufficiency (ORPHA:353284, occasional)
- GNAS (GNAS complex locus): Cushing syndrome due to bilateral macronodular adrenocortical disease (ORPHA:189427, very rare)
- KDM1A (lysine demethylase 1A): Cushing syndrome due to bilateral macronodular adrenocortical disease (ORPHA:189427, very rare)
- KRIT1 (KRIT1 ankyrin repeat containing): Familial cerebral cavernous malformation (ORPHA:221061, very rare)
- LMNA (lamin A/C): Atypical Werner syndrome (ORPHA:79474, frequent)
- LZTR1 (leucine zipper like post translational regulator 1): Full schwannomatosis (ORPHA:93921, very rare)
- MBD4 (methyl-CpG binding domain 4, DNA glycosylase): tumor predisposition syndrome 2 (OMIM:619975, 1/8)
- MEN1 (menin 1): Multiple endocrine neoplasia type 1 (ORPHA:652, occasional)
- MN1 (MN1 proto-oncogene, transcriptional regulator): familial meningioma (OMIM:607174)
- NF1 (neurofibromin 1): neurofibromatosis type 1 (OMIM:162200)
- NF2 (NF2, moesin-ezrin-radixin like (MERLIN) tumor suppressor): Full schwannomatosis (ORPHA:93921, very rare); Full NF2-related schwannomatosis (ORPHA:637, frequent); familial meningioma (OMIM:607174); 1 more
- NRAS (NRAS proto-oncogene, GTPase): Neurocutaneous Melanosis (OMIM:249400, occasional)
- NTHL1 (nth like DNA glycosylase 1): NTHL1-related polyposis (ORPHA:454840, frequent); familial adenomatous polyposis 3 (OMIM:616415, 1/7)
- PDCD10 (programmed cell death 10): Familial cerebral cavernous malformation (ORPHA:221061, very rare)
- PDGFB (platelet derived growth factor subunit B): familial meningioma (OMIM:607174)
- PIK3CA (phosphatidylinositol-4,5-bisphosphate 3-kinase catalytic subunit alpha): megalencephaly-capillary malformation-polymicrogyria syndrome (OMIM:602501); Familial cerebral cavernous malformation (ORPHA:221061, very rare); Cowden syndrome 5 (OMIM:615108)
- PTCH1 (patched 1): Gorlin syndrome (ORPHA:377, occasional)
- PTCH2 (patched 2): Gorlin syndrome (ORPHA:377, occasional)
- PTEN (phosphatase and tensin homolog): Bannayan-Riley-Ruvalcaba syndrome (ORPHA:109, occasional); Cowden syndrome (ORPHA:201, frequent); Cowden syndrome 1 (OMIM:158350); 2 more
- SMARCB1 (SWI/SNF related BAF chromatin remodeling complex subunit B1): SMARCB1-related schwannomatosis (OMIM:162091); Full schwannomatosis (ORPHA:93921, very rare)
- SMARCE1 (SWI/SNF related BAF chromatin remodeling complex subunit E1): familial meningioma (OMIM:607174)
- SUFU (SUFU negative regulator of hedgehog signaling): Gorlin syndrome (ORPHA:377, occasional); basal cell nevus syndrome 2 (OMIM:620343, 1/2); familial meningioma (OMIM:607174)
- WRN (WRN RecQ like helicase): Werner syndrome (ORPHA:902, occasional); Werner syndrome (OMIM:277700, 10/12)

Further genes annotated to more specific terms (3):
SMO, TERT, TRAF7

Identifier: HP:0002858
Parent terms: is a Abnormal meningeal morphology; is a Benign neoplasm of the central nervous system
Child terms with annotated genes: Intracranial meningioma (11); Spinal meningioma (11); Optic nerve sheath meningioma (1)
